Organism: Homo sapiens
Source: Enrichr library Azimuth 2023
Set type: marker genes of a cell type
Resource: https://azimuth.hubmapconsortium.org/

Genes (9):
CNTNAP2, CNTNAP5, PCDH15, ROBO2, XIST, NRXN3, LHFPL3, KCND2, LSAMP

Gene set: Fetal Development-L2-Cerebellum-Oligodendrocytes
